sebaceous gland cell differentiation
Bos taurus, Gene Ontology annotations

The process in which a relatively unspecialized epidermal cell acquires the specialized features of a sebaceous gland cell.

Identifier: GO:0001949
Parent terms: is a epidermal cell differentiation; part of sebaceous gland development
Aspect: biological process
Evidence codes: IEA electronic annotation

Genes annotated directly (1):
- GATA6 (GATA binding protein 6): involved in, IEA
